Aplasia/Hypoplasia of the pancreas
Homo sapiens, Human Phenotype Ontology gene annotations

A congenital underdevelopment (aplasia or hypoplasia) of the pancreas.

Identifier: HP:0100800
Synonyms: Absent/small pancreas; Absent/underdeveloped pancreas
Parent terms: is a Abnormal pancreas size
Child terms with annotated genes: Pancreatic hypoplasia (25); Pancreatic aplasia (7)

Genes with this phenotype in their diseases (5):
- HNF1B (HNF1 homeobox B): HNF1B-related autosomal dominant tubulointerstitial kidney disease (ORPHA:93111, occasional)
- PTF1A (pancreas associated transcription factor 1a): Permanent neonatal diabetes mellitus-pancreatic and cerebellar agenesis syndrome (ORPHA:65288, frequent)
- PTRH2 (peptidyl-tRNA hydrolase 2): Infantile multisystem neurologic-endocrine-pancreatic disease (ORPHA:456312, occasional)
- STRA6 (signaling receptor and transporter of retinol STRA6): Matthew-Wood syndrome (ORPHA:2470, occasional)
- WNT7B (Wnt family member 7B): Matthew-Wood syndrome (ORPHA:2470, occasional)

Further genes annotated to more specific terms (26):
- ABCC8 (ATP binding cassette subfamily C member 8)
- APPL1 (adaptor protein, phosphotyrosine interacting with PH domain and leucine zipper 1)
- BLK (BLK proto-oncogene, Src family tyrosine kinase)
- CEL (carboxyl ester lipase)
- CNOT1 (CCR4-NOT transcription complex subunit 1)
- DNAJC21 (DnaJ heat shock protein family (Hsp40) member C21)
- EFL1 (elongation factor like GTPase 1)
- FOCAD (focadhesin)
- GATA6 (GATA binding protein 6)
- GCK (glucokinase)
- GLIS3 (GLIS family zinc finger 3)
- HNF1A (HNF1 homeobox A)
- HNF4A (hepatocyte nuclear factor 4 alpha)
- INS (insulin)
- KCNJ11 (potassium inwardly rectifying channel subfamily J member 11)
- KLF11 (KLF transcription factor 11)
- LHX1 (LIM homeobox 1)
- NEUROD1 (neuronal differentiation 1)
- PAX4 (paired box 4)
- PDX1 (pancreatic and duodenal homeobox 1)
- RFX6 (regulatory factor X6)
- SBDS (SBDS ribosome maturation factor)
- SLC29A3 (solute carrier family 29 member 3)
- SPOUT1 (SPOUT domain containing methyltransferase 1)
- STAT3 (signal transducer and activator of transcription 3)
- ZNF808 (zinc finger protein 808)
